DEAD/H-box RNA helicase binding
Macaca mulatta, Gene Ontology annotations

Binding to a DEAD/H-box RNA helicase.

Identifier: GO:0017151
Parent terms: is a enzyme binding
Aspect: molecular function
Evidence codes: IEA electronic annotation

Genes annotated directly: enables, IEA (6):
SMAD3, ETV3, DROSHA, POT1, SMAD1, SMAD5
